# anterior-posterior

Organism: Caenorhabditis elegans
Source: WormEnrichr library Anatomy GeneRIF
Set type: genes linked to the term through PubMed papers that mention both

Genes (59):
- arx-1 (Actin-related protein 3)
- cdc-42 (Cell division control protein 42 homolog)
- cdh-4 (Cadherin-4)
- ced-3 (Cell death protein 3 subunit p17)
- ced-4 (Cell death protein 4)
- ceh-34 (Homeobox protein ceh-34)
- cgef-1 (DH domain-containing protein)
- chin-1 (Chimerin 2)
- cul-2 (Cullin-2)
- cwn-1 (Protein Wnt-1)
- cwn-2 (Protein Wnt-2)
- cyk-1 (WAPL domain-containing protein)
- dgn-1 (Dystroglycan 1)
- dsh-1 (DiSHevelled related)
- dsh-2 (DiSHevelled related)
- egl-15 (Myoblast growth factor receptor egl-15;receptor protein-tyrosine kinase)
- egl-20 (Protein Wnt)
- egl-5 (Homeobox protein egl-5)
- eya-1 (Protein phosphatase eya-1)
- fli-1 (Protein flightless-1 homolog)
- goa-1 (Guanine nucleotide-binding protein G(o) subunit alpha)
- gpa-16 (Guanine nucleotide-binding protein alpha-16 subunit)
- gpb-1 (Guanine nucleotide-binding protein subunit beta-1;WD_REPEATS_REGION domain-containing protein)
- gpr-1 (G-protein regulator 1)
- gpr-2 (G-protein regulator 2)
- lat-1 (Latrophilin-like protein 1)
- let-502 (Rho-associated protein kinase let-502)
- let-99 (Protein let-99)
- lin-17 (Frizzled-4)
- lin-18 (Inactive tyrosine-protein kinase RYK)
- lin-32 (Protein lin-32)
- lin-44 (Abnormal cell lineage protein 44)
- lin-5 (Spindle apparatus protein lin-5)
- mbk-2 (Dual specificity tyrosine-phosphorylation-regulated kinase mbk-2)
- mel-11 (cGMP-dependent protein kinase interacting domain-containing protein)
- mex-5 (Zinc finger protein mex-5)
- mig-21 (Abnormal cell migration protein 21)
- mom-5 (Protein mom-5)
- nmy-1 (Myosin-11)
- nmy-2 (Myosin-11)
- pak-1 (Serine/threonine-protein kinase pak-1)
- par-2 (RING-type domain-containing protein)
- par-3 (PDZ domain-containing protein;Partitioning defective protein 3)
- par-6 (Partitioning defective protein 6)
- pfn-1 (Profilin-1)
- pho-1 (Intestinal acid phosphatase)
- plk-1 (Serine/threonine-protein kinase plk-1)
- pop-1 (Protein pop-1)
- ptp-3 (Tyrosine-protein phosphatase Lar-like;protein-tyrosine-phosphatase)
- rig-6 (Contactin rig-6)
- sas-7 (Spindle assembly abnormal protein 7)
- spd-2 (Spindle-defective protein 2)
- src-1 (Tyrosine protein-kinase src-1)
- sys-1 (Beta-catenin homolog sys-1)
- unc-34 (VASP tetramerization domain-containing protein;VASP_tetra domain-containing protein;WH1 domain-containing protein)
- unc-40 (Netrin receptor unc-40)
- vang-1 (Vang-like protein)
- wrm-1 (Armadillo repeat-containing protein wrm-1)
- zyg-11 (Early embryogenesis protein zyg-11)
